Toxemia
Rattus norvegicus, Rat Genome Database disease ontology annotations

A condition produced by the presence of toxins or other harmful substances in the BLOOD.

Identifier: DOID:9008067
Synonyms: Toxemias
Parent terms: is a Bacterial Infections and Mycoses
Child terms with annotated genes: Endotoxemia (165)
Evidence codes: ISO sequence orthology

Genes annotated directly (1):
- Trem1 (triggering receptor expressed on myeloid cells 1): ameliorates, ISO PMID:17230441

Further genes annotated to more specific terms (164):
Abcb11, Abcb1a, Abcb1b, Abcc2, Abcc8, Ace, Ache, Actc1, Adamts1, Adipoq, Adipor2, Adra2a, Agtr2, Ahr, Akp3, Akt1, Aldoa, Alox5, Apoa1, Apob, Apoe, Asl, Ass1, Atf2, Atp5f1a,
Bax, Bche, Bcl2, C5ar1, Casp1, Casp3, Casp7, Casp9, Cbs, Ccl2, Ccl5, Ccr1, Cd14, Cd40, Cebpb, Cps1, Cs, Csf3, Cx3cl1, Cxcl1, Cxcl2, Cxcl6, Edn1, Ep300, Ephx2,
Epo, F12, F2, F3, F5, F7, F8, Fas, Fga, Foxp3, Gch1, Gfer, Ghr, Gpt, Gsr, Hmgb1, Hmox1, Hsf1, Hspa9, Hspd1, Htr2a, Icam1, Ido1, Ido2, Ifng,
Igf1, Igfals, Igfbp1, Igfbp3, Igfbp5, Il10, Il13, Il1a, Il1b, Il1rn, Il6, Irak3, Irs1, Itga2b, Itgb3, Keap1, Lbp, Lcn2, Lpcat1, Ltc4s, Map2, Mapk14, Mapk8, Mc4r, Mif,
Mir146a, Mir155, Mme, Mmp3, Mt2, Mt3, Muc2, Myh6, Myh7, Nfe2l2, Nfkbia, Nos2, Nos3, Npy, Nr3c1, Otc, Pck1, Pck2, Pcsk1, Pcsk2, Pecam1, Pf4, Pgf, Pla2g7, Plat,
Pparg, Prkaa1, Prkn, Proc, Ptafr, Ptger1, Ptger2, Ptger3, Ptger4, Ptgis, Ptgs2, Ren, Serpinc1, Serpine1, Serpinf1, Serping1, Slc18a3, Slc22a1, Slc22a2, Slc38a3, Slc38a5, Slc7a5, Slpi, Socs1, Socs3,
Sod2, Sparc, Stat5b, Tbxa2r, Tbxas1, Tdo2, Tfpi, Thbd, Timp3, Tlr2, Tlr4, Tnf, Vcam1, Vwf
